# Malignant neoplasm of skin

Organism: Homo sapiens
Source: DisGeNET, all sources
Class: Neoplastic Process

Score 0.3 or more (59):
TP53 ERCC2 PTGS2 XPA HRAS NFE2L2 GSTT1 NOTCH1 PPARD PTCH1 XRCC3 AQP3 HIF1A TYR AKT1 ASIP CEBPA EPHX1 ERBB3 IGF1 MMP9 ODC1 SOD2 SP1 TGFB1
POT1 HCAR2 AIRE CASP8 CASP10 CSF3 CSNK2A1 CSNK2A2 CSNK2B ERBB4 PTK2B FLT1 GJA1 GJB2 GJB5 GLI2 GYPA IGF1R IL1A IVL KIT KRT1 KRT10 KRT17 LORICRIN
NOTCH2 NOTCH3 NOTCH4 NPPA POLE RELA SMO TGFBR1 HCAR3

Score 0.1 to 0.3 (6):
- SNAI1 (snail family transcriptional repressor 1)
- CDKN2A (cyclin dependent kinase inhibitor 2A)
- MC1R (melanocortin 1 receptor)
- POLH (DNA polymerase eta)
- VDR (vitamin D receptor)
- XPC (XPC complex subunit, DNA damage recognition and repair factor)

Score below 0.1, mostly text-mined (443):
MT-CO2, MTCO2P12, POLQ, EGFR, IL10, STAT3, BCL2, GABPA, GTF2H1, TNF, ATF3, GSTM1, SMAD4, POMC, NR1H2, XRCC1, NLRP1, BMI1, CD44, CHUK, ERCC3, IRF4, MTHFR, OCA2, PLAT,
MAPK1, TP63, SQSTM1, KLF4, KHDRBS1, NUP62, HPGDS, DCTN4, FERMT1, LRRK2, TMC8, ADRA1A, ADRA2B, AHR, ANGPT1, AR, CCND1, BRCA1, BRAF, BRS3, BSG, CAT, CD27, CDK4, CDKN1A,
CDX2, CRK, MAPK14, CTLA4, CYLD, DDB2, DLX3, EDNRA, EPHB2, EZH2, FGFR2, MTOR, GPR42, GSTP1, GTF2H2, GTF2H3, GTF2H4, HCL2, HLA-B, IL6, LGALS3, SMAD2, MDM2, MMP1, MMP12,
MMP14, MMP19, MRC1, MSH2, PAK1, PPARG, PRKCA, PSEN1, PTEN, RHCE, RPE65, SSTR4, STAT2, STK11, TERF2, UBE2B, UVRAG, VEGFA, AIMP2, FZD4, PDE5A, LPAR2, GRAP2, TBPL1, AHSA1,
CXCR6, CKAP4, CABIN1, SEC14L2, LPAR3, RNF19A, POLDIP2, CD274, SIRT6, PBK, SULF2, ACKR3, ZNF410, LGR6, NBEAL1, IL33, MRGPRX3, MRGPRX4, GPR151, OXER1, GPRC6A, MRGPRX1, GTF2H5, VN1R17P, GPR166P,
COMMD3-BMI1, LOC110806263, ABO, ACTG1, PARP1, AGT, NR0B1, ALDH1A1, AMFR, KLK3, FAS, AQP1, AREG, ATOX1, ATP7A, ATR, BAG1, BRCA2, CA1, CALM1, CALM2, CALM3, CASP1, CASP3, CAV1,
RUNX1, RUNX3, KRIT1, CD34, CD70, CD81, CDC25A, CDC25B, CDC25C, CDK2, CDK3, CDKN2D, CEBPB, CIRBP, CCR4, COL7A1, MAP3K8, CRYZ, CSH1, CSH2, CSHL1, VCAN, CTNNB1, CYP24A1, CYP27A1,
CYP27B1, ACE, DECR1, DHFR, NQO1, DMBT1, SARDH, E2F1, EIF4B, EIF4E, EP300, EPHA1, ERBB2, ERCC1, ERCC5, ERCC6, ETV1, F9, FGFR3, FGFR4, FOXM1, FOXO1, FOXO3, FLT4, FN1,
FOS, NR5A2, GCH1, GEM, GGT1, GPC3, GLI1, GPX4, GSTM3, HBM, HGF, HMGB1, HSD11B1, HSD11B2, ICAM1, IFI27, RBPJ, IKBKB, IL1B, IL2RA, IL4, IL17A, CXCL10, INPP5A, INSRR,
ITGA6, ISG20, EIF6, STT3A, KIR3DL1, KRT19, LGALS9, LIFR, LMNA, LTA4H, SMAD3, MAL, MCM4, MDM4, MET, CD99, MMP2, MMP8, MMP10, MPO, MPZ, ABCC1, MSH3, MUC4, MYC,
MYH6, MYO6, NBN, NFATC4, NGFR, NNMT, NRAS, OGG1, REG3A, PCNA, PDCD1, PGR, ABCB1, SERPINB9, PIK3CA, PIK3CB, PIK3CD, PIK3CG, PKM, PLG, PMP22, PMS2, PPIA, PPIB, KLK6,
PSMD9, PTAFR, PTH, PTPN2, PTPN3, PTPRC, RAC1, RAD9A, RAF1, RARB, PLAAT4, REG1A, TRIM27, RPL15, RPS6, RPS6KA3, S100A7, S100A9, SAFB, SERPINB4, SDC1, SDHB, SRSF6, SKP1, SLC5A2,
SNAI2, SMARCA2, SMARCA4, SNAP25, SORD, SOX10, SPARC, AURKA, SYK, TALDO1, TARBP2, TAFAZZIN, TDG, TERF1, TGM2, TGM3, THBS1, THBS2, TLR4, TRAF1, TWIST1, VEGFC, XRCC2, BTG2, SEM1,
ADAM12, XRS, CUL4A, ATRN, FOXN1, CDC42BPA, PPM1D, PTCH2, RAB11A, HERC2, PDCD5, IL32, GPR55, EI24, AKAP12, PHF14, TSPAN1, CDK2AP2, RTN3, RACK1, PEMT, YAP1, ZNRD2, TRIM16, PDPN,
CTCF, DCTN6, KDM5B, SUB1, ERP29, SDS, RPP14, PADI2, TMC6, RRAS2, ZHX2, SIRT2, SNW1, PLEKHM2, SASH1, SIRT1, CASP14, SMPX, WWTR1, AGO1, GREM1, NOX1, AGO2, LAMTOR2, RGCC,
TMED7, IL23A, SF3B6, INPP5K, ADA2, DGCR8, CCHCR1, FBXW7, NPDC1, CDC42SE1, DUSP22, SLC12A9, AICDA, ZNF398, HRH4, TGIF2, GAS5, CSMD1, E2F8, CAMKMT, SPHKAP, TNKS2, CLPTM1L, DOCK8, BRIP1,
MINDY4, FOXD2-AS1, HAVCR2, TSLP, OXNAD1, TP53RK, NLRP3, PIGU, SLCO6A1, E2F7, IL34, PAQR3, APOBEC3A, NEAT1, ENDOV, DPH3, TICAM2, GSTK1, MIRLET7C, MIR143, MIR148A, MIR17, MIR23B, MIR34A, MIR17HG,
LNCR1, GGTLC5P, GGTLC3, GGT2P, GGTLC4P, MIR365A, TRAP, TMED7-TICAM2, FAS-AS1, H3P41, MICA, LGTN, APOBEC3A_B, TP53COR1, H3P13, H3P8, H3P23, H3P10

UMLS: C0007114
